microRNA set: GO0022625 cytosolic large ribosomal subunit
Species: Mus musculus
Database: miEAA, miRWalk GO mature

microRNAs (1):
mmu-miR-24-3p
